Organism: Homo sapiens
Source: Enrichr library Rummagene signatures
Set type: gene sets mined from supplementary tables of open-access papers
Resource: https://rummagene.com/

Labelled up (351):
ABCF2, ABCF2-H2BK1, ACACA, ACAP2, ACOT9, ACP2, ACP5, ACSL3, ACSL4, ACSS1, ACSS2, AGT, ANKRD17, ANXA1, ANXA3, APCS, APOBEC3B, APOBEC3D, APOBEC3F, APOBEC3G, APOBEC3H, ARFGAP3, ARFRP1, ARHGAP25, ARHGAP45,
ARMCX3, ARRB2, ASNS, ATAD2, ATG3, ATP6AP2, B4GALT1, BAG2, BCAS1, BRIX1, BTF3, C5, C6, CALU, CAMK1, CASP4, CASP5, CCS, CD109, CD14, CD163, CD38, CD55, CD74, CDKAL1,
CDKN2A, CEACAM1, CEACAM5, CEACAM6, CEACAM7, CERS2, CHORDC1, CHST14, CLASP1, CLIP2, CLPTM1L, CNPY4, COCH, COL7A1, COMMD9, COPZ1, CRLF3, CRTAP, CTSC, CTSL, CTSS, CTSV, CTSZ, CUTC, CYP27A1,
CYTH1, DAXX, DCK, DEF6, DHTKD1, DIAPH1, DNAJB4, DNAJB6, DNAJC1, DNAJC3, DNMT1, DOCK2, DOK3, DPYD, DSC2, DSP, DTX3L, DYNC1LI1, EEF1B2, EIF2B3, ELANE, EMILIN2, ERC1, FAM3C, FAM50A,
FASTKD4, FDPS, FERMT3, FES, FKBP10, FKBP11, FKBP15, FKBP5, FKBP8, FKBP9, FMNL1, FMNL2, FNDC3B, FOXRED1, FTL, FUT8, G6PD, GALNT3, GCDH, GFPT1, GGH, GID8, GIMAP1, GIMAP4, GLB1,
GLIPR2, GLRX5, GLUL, GNB4, GOLGA5, GOLPH3, GOLT1B, HAUS5, HBS1L, HLA-DRA, HLA-DRB1, HLA-DRB3, HLA-DRB4, HLA-DRB5, HPCAL1, HSPA13, HSPA5, HTRA1, HYOU1, ICAM1, IFI30, IFI35, IFIH1, IFIT2, IFIT3,
IGF2BP2, IGF2BP3, IKBIP, IL18, IL4I1, IMPA2, IRF3, ISG15, ISG20, ITGAM, ITGAX, ITGB5, ITPRID2, KIF1B, KIF4A, KIF4B, KIFAP3, KLC3, KPNA2, LAMA3, LASP1, LCN2, LIG3, LIMK2, LIPA,
LMAN1, LMAN2L, LMO7, LYZ, M6PR, MACF1, MAN1A1, MAN2B1, MANF, MCM2, MCM3, MCM4, MCM5, MCM7, MCMBP, MED27, MKI67, MMP11, MMP9, MNDA, MOSPD2, MPP1, MSH2, MTHFD2, MTMR12,
MX1, MX2, MYO1F, MYO1G, MYO5A, MYO9B, MZB1, NAAA, NADK2, NAGA, NAMPT, NCEH1, NCF2, NELFB, NIFK, NIPBL, NME7, NMI, NNMT, NNT, NSUN2, NUCB2, NUDCD3, NUDT1, NUDT5,
NUP62, NXN, OAS2, OASL, OXCT1, PADI2, PAPSS1, PAPSS2, PCOLCE, PDIA4, PDIA6, PDLIM4, PECAM1, PIP, PLCG2, PLEK, PLEKHF1, PLOD1, POGLUT3, POLD4, POLE3, POLE4, PPM1G, PPP1R11, PPP1R18,
PRCP, PRKAR2B, PRKCI, PRTN3, PSG1, PSG3, PSG4, PSG6, PSG7, PSG8, PSG9, PSMB9, PTDSS1, PTPRC, PYCR1, PYHIN1, RAB32, RAB43, RABAC1, RAD9A, RAP1GDS1, RASAL3, RBP1, RBPJ, RENBP,
REXO4, RFC1, RGS10, RICTOR, RIGI, RIPK2, RRM1, RTKN, RUNX1, S100A10, SAMHD1, SCRN1, SDF2L1, SEC24A, SENP3, SERPINB2, SERPINB9, SH3BP4, SHTN1, SIPA1L1, SLC12A7, SLC25A40, SLC27A3, SMC2, SMC3,
SMC4, SMG6, SMPDL3B, SNIP1, SNTB1, SNX30, SOD3, SORBS3, SPAG1, SPCS2, SPECC1, SPTLC1, SQOR, STK26, STMN1, STX17, STXBP1, SUB1, SVIL, SYNE2, TACC3, TAP1, TAP2, TARS1, TBC1D13,
TBC1D15, TDRD7, TEX10, THEMIS2, TK1, TP53, TRAF2, TRIM47, TRIO, TRIP13, TRMT6, TXNDC9, UBAP2, UBE2J1, UCHL1, UGP2, UPP1, VAV1, VCPIP1, VPS50, VTN, WAS, WHR1, WIPF1, XRCC1,
ZNF622

Set: PMC9164575-13045 2022 1291 MOESM16 ESM.xlsx-Table S4B-Up-regulated Proteins In Chromosome 5P Gain
Study: PMC9164575
